Set: Malformation Of Cortical Development
Species: Homo sapiens
Database: Enrichr library GeDiPNet 2023
Set type: genes associated with a disease
Resource: http://gedipnet.bicnirrh.res.in/

Genes (105):
- MT-TQ (mitochondrially encoded tRNA glutamine)
- CRB1 (crumbs cell polarity complex component 1)
- PDGFB (platelet derived growth factor subunit B)
- MT-TH (mitochondrially encoded tRNA histidine)
- TULP1 (TUB like protein 1)
- MT-TL1 (mitochondrially encoded tRNA leucine 1 (UUA/G))
- TUBGCP6 (tubulin gamma complex component 6)
- PEX2 (peroxisomal biogenesis factor 2)
- PEX19 (peroxisomal biogenesis factor 19)
- WASHC5 (WASH complex subunit 5)
- OFD1 (OFD1 centriole and centriolar satellite protein)
- EIF2AK3 (eukaryotic translation initiation factor 2 alpha kinase 3)
- MT-TW (mitochondrially encoded tRNA tryptophan)
- RD3 (RD3 regulator of GUCY2D)
- PEX6 (peroxisomal biogenesis factor 6)
- PLK4 (polo like kinase 4)
- SLC20A2 (solute carrier family 20 member 2)
- MT-TF (mitochondrially encoded tRNA phenylalanine)
- IFT140 (intraflagellar transport 140)
- SPATA7 (spermatogenesis associated 7)
- PIK3CA (phosphatidylinositol-4,5-bisphosphate 3-kinase catalytic subunit alpha)
- GDF6 (growth differentiation factor 6)
- LRAT (lecithin retinol acyltransferase)
- PEX26 (peroxisomal biogenesis factor 26)
- RPGRIP1L (RPGRIP1 like)
- SLC1A1 (solute carrier family 1 member 1)
- TUBA1A (tubulin alpha 1a)
- NBN (nibrin)
- KIF2A (kinesin family member 2A)
- CDH2 (cadherin 2)
- SCN1A (sodium voltage-gated channel alpha subunit 1)
- INPP5E (inositol polyphosphate-5-phosphatase E)
- CCDC22 (CCC complex scaffolding subunit CCDC22)
- MT-TS1 (mitochondrially encoded tRNA serine 1 (UCN))
- EP300 (EP300 lysine acetyltransferase)
- NDST1 (N-deacetylase and N-sulfotransferase 1)
- PDE6D (phosphodiesterase 6D)
- TCTN3 (tectonic family member 3)
- TUBB2B (tubulin beta 2B class IIb)
- TMEM231 (transmembrane protein 231)
- PCYT1A (phosphate cytidylyltransferase 1A, choline)
- RPE65 (retinoid isomerohydrolase RPE65)
- LARGE1 (LARGE xylosyl- and glucuronyltransferase 1)
- NMNAT1 (nicotinamide nucleotide adenylyltransferase 1)
- PEX14 (peroxisomal biogenesis factor 14)
- PEX13 (peroxisomal biogenesis factor 13)
- MT-ND1 (mitochondrially encoded NADH dehydrogenase 1)
- HRAS (HRas proto-oncogene, GTPase)
- PEX11B (peroxisomal biogenesis factor 11 beta)
- PEX5 (peroxisomal biogenesis factor 5)
- TUBG1 (tubulin gamma 1)
- PEX3 (peroxisomal biogenesis factor 3)
- CEP290 (centrosomal protein 290)
- RDH12 (retinol dehydrogenase 12)
- MT-CO1 (mitochondrially encoded cytochrome c oxidase I)
- MT-ND6 (mitochondrially encoded NADH dehydrogenase 6)
- MT-CO3 (mitochondrially encoded cytochrome c oxidase III)
- LCA5 (lebercilin LCA5)
- KIAA0753 (KIAA0753)
- TUBGCP4 (tubulin gamma complex component 4)
- CPLANE1 (ciliogenesis and planar polarity effector complex subunit 1)
- TMEM216 (transmembrane protein 216)
- KIF7 (kinesin family member 7)
- MT-ND5 (mitochondrially encoded NADH dehydrogenase 5)
- USP45 (ubiquitin specific peptidase 45)
- TBCD (tubulin folding cofactor D)
- ZNF423 (zinc finger protein 423)
- GUCY2D (guanylate cyclase 2D, retinal)
- RPGRIP1 (RPGR interacting protein 1)
- MYORG (myogenesis regulating glycosidase)
- DYNC1H1 (dynein cytoplasmic 1 heavy chain 1)
- PEX10 (peroxisomal biogenesis factor 10)
- XPR1 (xenotropic and polytropic retrovirus receptor 1)
- TMEM237 (transmembrane protein 237)
- EP300-AS1 (EP300 antisense RNA 1)
- MT-ND4 (mitochondrially encoded NADH dehydrogenase 4)
- PDGFRB (platelet derived growth factor receptor beta)
- AIPL1 (AIP like 1 HSP90 co-chaperone)
- FGFR3 (fibroblast growth factor receptor 3)
- ATP1A2 (ATPase Na+/K+ transporting subunit alpha 2)
- FAM149B1 (family with sequence similarity 149 member B1)
- CRX (cone-rod homeobox)
- PEX16 (peroxisomal biogenesis factor 16)
- ASPM (assembly factor for spindle microtubules)
- WDR62 (WD repeat domain 62)
- IQCB1 (IQ motif containing B1)
- SCN1A-AS1 (SCN1A and SCN9A antisense RNA 1)
- RPS6KA3 (ribosomal protein S6 kinase A3)
- MT-TS2 (mitochondrially encoded tRNA serine 2 (AGU/C))
- PEX1 (peroxisomal biogenesis factor 1)
- STX7 (syntaxin 7)
- MTOR (mechanistic target of rapamycin kinase)
- IMPDH1 (inosine monophosphate dehydrogenase 1)
- FLNA (filamin A)
- TMEM67 (transmembrane protein 67)
- DCX (doublecortin)
- PEX12 (peroxisomal biogenesis factor 12)
- CC2D2A (coiled-coil and C2 domain containing 2A)
- KIF5C (kinesin family member 5C)
- TUBB3 (tubulin beta 3 class III)
- AKT3 (AKT serine/threonine kinase 3)
- KCNJ13 (potassium inwardly rectifying channel subfamily J member 13)
- KIFBP (kinesin family binding protein)
- MT-CO2 (mitochondrially encoded cytochrome c oxidase II)
- TMEM138 (transmembrane protein 138)
